# combined oxidative phosphorylation deficiency 52

Organism: Homo sapiens
Source: Rat Genome Database disease ontology annotations
Evidence codes: IAGP association of genotype and phenotype

A combined oxidative phosphorylation deficiency characterized by infantile onset, lactic acidemia, hypotonia, respiratory chain complex II and III deficiency, and multisystem organ failure that has material basis in homozygous mutation in the NFS1 gene on chromosome 20q11.

Genes annotated directly (1):
- NFS1 (NFS1 cysteine desulfurase): IAGP from OMIM; IAGP from ClinVar PMID:24498631; IAGP from ClinVar PMID:25741868; 1 more

Identifier: DOID:0070425
Synonyms: COXPD52; NFS1-RELATED CONDITION
Parent terms: is a autosomal recessive disease; is a combined oxidative phosphorylation deficiency
